Organism: Homo sapiens
Source: Enrichr library DepMap CRISPR GeneDependency CellLines 2023
Set type: genes whose CRISPR knockout reduces the fitness of a cancer cell line
Resource: https://depmap.org/

Genes (464):
AARS2, ABHD11, ACACA, ACSL3, ADAM11, ADAT2, ADAT3, ADRM1, ADSS2, AGAP2, AGTR1, AHCYL1, AIFM1, AIP, AKR7A3, ALDH18A1, ALG6, ALG8, AMBRA1, AMY2A, ANKRD49, ANTXRL, ANXA8L1, APEH, APEX2,
APRT, ARMC5, ARMC6, ARPC2, ASB16, ASF1B, ASNS, ASPM, ATF7, ATIC, ATP1B3, ATP23, ATP5PF, ATXN10, ATXN2, AUP1, AVIL, AVPR1A, B3GAT3, BAP1, BARD1, BCAP31, BCAR1, BCAR3, BCL2L12,
BEST3, BICDL2, BMP8B, BRAT1, BRCA1, BRCA2, BRD7, C12orf56, C19orf25, CA5A, CACNA1A, CACNA2D2, CAD, CAND1, CARM1, CASC3, CASKIN1, CCDC144A, CCDC51, CCDC6, CCNF, CD276, CDC42SE1, CDIN1, CDK5RAP3,
CDS2, CEP55, CEP85, CERS2, CHCHD3, CHD1, CHD8, CHKA, CHTF8, CIAO2A, CIP2A, CIRSR, CKAP2L, CNN2, CNOT7, CNOT9, CNTNAP3, COASY, COG5, COG7, COIL, COQ7, COX11, COX6B1, COX6C,
CRK, CSH2, CSNK1D, CTAGE9, CTDSP2, CWC25, CYB5B, DCAF15, DERL2, DHODH, DICER1, DLST, DNAJA1, DOLPP1, DPM2, DRAP1, DSTN, DUXA, DYNC1LI2, EAF1, EARS2, EFR3A, EIF2AK4, EIF5B, ELMO2,
ELOF1, EMC1, EMC2, EMC4, ENO1, ENSA, ERN2, EXOC7, EXTL3, EZH2, FAF2, FAHD2A, FAM168A, FARS2, FBXL18, FBXO42, FBXW12, FERMT2, FGFR1, FITM2, FLVCR1, FOSL1, FOXO3, FPGS, FRG2C,
FRS2, FUBP1, FUCA1, GAB2, GALE, GALP, GART, GATA3, GBP3, GET1, GFM1, GGNBP2, GLS, GMNN, GNA13, GNPTAB, GOLGA8N, GOLGA8R, GPC1, GZMH, H2AC7, H2BC17, H2BC26, H3-4, H3C11,
HEMK2, HNRNPA1, HOXC5, HSD17B10, HSD17B12, HSF5, ICE2, ICMT, IDH3A, ILK, IMMT, IMPDH2, INHBE, INTS10, INTS14, INTS15, IPPK, IRF2BP2, ITGA5, ITGAV, ITGB5, JMJD4, JMJD6, JUN, JUNB,
KAT7, KATNB1, KCNC4, KCNMB4, KDM8, KDSR, KIF2C, KIF5A, KLF5, KMT2A, KMT2D, KPNA2, KRABD5, KRTAP9-6, LARP1, LARS2, LEMD2, LENG1, LENG8, LIN9, LMOD3, LSM12, LUC7L2, MANF, MAP1LC3B,
MAP2K7, MARCHF6, MARCHF9, MBNL1, MBTPS2, MDC1, MDM2, MED24, MED25, MESD, METTL1, METTL15, MIEF1, MIOS, MIX23, MMGT1, MPI, MRE11, MRPL12, MRPL14, MRPL17, MRPL46, MRPL50, MRPS2, MRPS25,
MRPS27, MSL1, MTF1, MTHFD1, NAA35, NAMPT, NCKAP1, NDE1, NFKBIE, NFYA, NMNAT1, NR2C2AP, NR2F2, NSUN4, NUDT16L1, NUP35, NUP58, NXT1, OR1E2, OR2C3, OR4C46, OR6C6, OR7G2, OS9, OST4,
OXSM, PAGR1, PARS2, PCNP, PCNX3, PDCL, PDS5A, PDS5B, PEX39, PFAS, PGM3, PHF12, PIGW, PIH1D1, PKN2, PLA2G12A, PLEKHB1, PLEKHM1, PNISR, PNKP, POC1A, POLG, POLR1G, PPCDC, PPP6R3,
PRDX2, PRKRIP1, PRORP, PRPF39, PRRC2A, PRUNE1, PTAR1, PTBP1, PTK2, PTPN20, PTTG1, PXN, PYM1, QRSL1, RAB18, RANBP1, RARS2, RBM10, RBM33, RELA, REM1, RFK, RHBDF1, RHOA, RIC8A,
RMI2, RNASEH2C, RNF123, RNF41, RPL41, RRAGC, RRAS, RSRC2, RUNX3, RXYLT1, SAMHD1, SBK1, SCAF1, SCAF4, SCG5, SCNM1, SDHA, SDHB, SEC62, SEPHS2, SETD2, SGO2, SHLD2, SLC16A5, SLC17A7,
SLC20A1, SLC20A2, SLC25A1, SLC25A10, SLC25A26, SLC33A1, SLC35B2, SLC4A7, SLC5A3, SLF2, SLFNL1, SLX9, SMARCA4, SMARCD1, SMIM3, SMPD4, SOCS3, SOS1, SPAG5, SPIC, SPTSSA, SREBF1, SRM, SRRM2, SSBP1,
STARD7, STT3A, SUPT3H, SUPT7L, SYT2, SYT5, TACC3, TADA2A, TAF13, TBC1D30, TBL1XR1, TEAD1, TEDC1, TEDC2, TEN1, TEX19, TFPT, THAP12, THOC6, TKT, TLN1, TM4SF18, TM7SF2, TMA7, TMCO6,
TMEM201, TMEM53, TMX2, TPRKB, TRAF2, TRIR, TRMT6, TRNAU1AP, TSC22D2, TSEN34, TSLIG3B, TSPAN31, TUBD1, TUBE1, TWNK, TXNDC9, TXNRD1, UBA5, UBA6, UBALD2, UBAP2L, UBE2G2, UBE2S, UBE2V1, UBE4B,
UBR5, UCHL5, UFL1, UFM1, UGP2, UMPS, UNC50, UQCR11, USP18, USP19, UXS1, VCL, VEZT, VPS16, VPS29, VPS39, VPS45, VPS52, VPS53, WAPL, WARS2, WDR6, WDR73, WSB2, WWTR1,
XRCC2, XYLT2, YAP1, ZBTB7A, ZC3H13, ZFC3H1, ZFX, ZNF143, ZNF468, ZNF511, ZNF638, ZNF658, ZNF827, ZRANB2

Set: CAL-120
